GO term: exon-exon junction complex
Species: Sus scrofa
Database: Gene Ontology annotations
Description: A multi-subunit complex deposited by the spliceosome upstream of messenger RNA exon-exon junctions. The exon-exon junction complex provides a binding platform for factors involved in mRNA export and nonsense-mediated mRNA decay.
Identifier: GO:0035145
Synonyms: EJC; exon junction complex
Parent terms: is a nuclear protein-containing complex
Child terms with annotated genes: exon-exon junction subcomplex mago-y14 (4)
Aspect: cellular component
Evidence codes: IBA biological aspect of ancestor; IEA electronic annotation

Genes annotated directly (4):
- PYM1 (PYM homolog 1, exon junction complex associated factor): part of, IBA; IEA
- UPF2 (UPF2 regulator of nonsense mediated mRNA decay): part of, IBA; IEA
- RBM8A (RNA binding motif protein 8A): part of, IBA; IEA
- CASC3 (CASC3 exon junction complex subunit): part of, IEA; IBA

Genes annotated directly: part of, IEA (8):
A0A8W4FAS7, CCDC9, EIF4A3, MAGOH, MAGOHB, UPF1, UPF3A, UPF3B

Genes annotated directly: colocalizes with, IEA (5):
PNN, SAP18, SMG6, TDRD3, THRAP3
